autosomal dominant nonsyndromic deafness 20
Homo sapiens, Rat Genome Database disease ontology annotations

An autosomal dominant nonsyndromic deafness that is characterized by postlingual onset with high frequency progressive hearing loss and has material basis in mutation in the ACTG1 gene on chromosome 17q25.

Identifier: DOID:0110550
Synonyms: autosomal dominant deafness 20; AUTOSOMAL DOMINANT NONSYNDROMIC HEARING LOSS 20; Deafness, autosomal dominant 20/26; DFNA20; DFNA26
Parent terms: is a autosomal dominant nonsyndromic deafness
Evidence codes: EXP inferred from experiment; IAGP association of genotype and phenotype

Genes annotated directly (1):
- ACTG1 (actin gamma 1): EXP from CTD; IAGP from ClinVar; IAGP from OMIM; 15 more
